Organism: Homo sapiens
Source: MSigDB 2026.2.Hs, GO biological process

Members (77):
- TNFRSF1A (TNF receptor superfamily member 1A)
- NDRG4 (NDRG family member 4)
- LAMC1 (laminin subunit gamma 1)
- FAP (fibroblast activation protein alpha)
- RUNX1 (RUNX family transcription factor 1)
- MIR205 (microRNA 205)
- AEBP1 (AE binding protein 1)
- SLC2A10 (solute carrier family 2 member 10)
- ABL1 (ABL proto-oncogene 1, non-receptor tyrosine kinase)
- HPSE (heparanase)
- TNFRSF1B (TNF receptor superfamily member 1B)
- MIR483 (microRNA 483)
- LAMA2 (laminin subunit alpha 2)
- POPDC1 (popeye domain cAMP effector 1)
- NID1 (nidogen 1)
- FSCN1 (fascin actin-bundling protein 1)
- MIR21 (microRNA 21)
- DDR2 (discoidin domain receptor tyrosine kinase 2)
- MIR92A1 (microRNA 92a-1)
- PLAU (plasminogen activator, urokinase)
- TGFBR1 (transforming growth factor beta receptor 1)
- RECK (reversion inducing cysteine rich protein with kazal motifs)
- HAS2 (hyaluronan synthase 2)
- BMP2 (bone morphogenetic protein 2)
- PLAUR (plasminogen activator, urokinase receptor)
- MIR18A (microRNA 18a)
- EMILIN1 (elastin microfibril interfacer 1)
- GDPD2 (glycerophosphodiester phosphodiesterase domain containing 2)
- MIR29C (microRNA 29c)
- LAMA1 (laminin subunit alpha 1)
- TNXB (tenascin XB)
- RB1 (RB transcriptional corepressor 1)
- CHADL (chondroadherin like)
- SMAD4 (SMAD family member 4)
- LAMB1 (laminin subunit beta 1)
- TGFBR3 (transforming growth factor beta receptor 3)
- STAT3 (signal transducer and activator of transcription 3)
- MIR27B (microRNA 27b)
- DDR1 (discoidin domain receptor tyrosine kinase 1)
- EFEMP2 (EGF-like fibulin extracellular matrix protein 2)
- MIR19A (microRNA 19a)
- AGT (angiotensinogen)
- COLGALT1 (collagen beta(1-O)galactosyltransferase 1)
- RIC1 (RIC1 partner of RAB6A GEF complex)
- CLASP2 (cytoplasmic linker associated protein 2)
- TIE1 (tyrosine kinase with immunoglobulin like and EGF like domains 1)
- MIR145 (microRNA 145)
- MIR195 (microRNA 195)
- ANGPTL7 (angiopoietin like 7)
- MIR98 (microRNA 98)
- IER3IP1 (immediate early response 3 interacting protein 1)
- PRDM5 (PR/SET domain 5)
- MELTF (melanotransferrin)
- TGFB1 (transforming growth factor beta 1)
- SMAD3 (SMAD family member 3)
- ADTRP (androgen dependent TFPI regulating protein)
- TGFB2 (transforming growth factor beta 2)
- MIR19B1 (microRNA 19b-1)
- AXIN2 (axin 2)
- PDPN (podoplanin)
- MIR29B1 (microRNA 29b-1)
- FGFR4 (fibroblast growth factor receptor 4)
- RGCC (regulator of cell cycle)
- TIMP3 (TIMP metallopeptidase inhibitor 3)
- CFLAR (CASP8 and FADD like apoptosis regulator)
- CARMIL2 (capping protein regulator and myosin 1 linker 2)
- MIR24-1 (microRNA 24-1)
- LRP1 (LDL receptor related protein 1)
- CST3 (cystatin C)
- DPP4 (dipeptidyl peptidase 4)
- IL6 (interleukin 6)
- MIR9-1 (microRNA 9-1)
- LAMB2 (laminin subunit beta 2)
- NOTCH1 (notch receptor 1)
- PPARG (peroxisome proliferator activated receptor gamma)
- CLASP1 (cytoplasmic linker associated protein 1)
- ZNF469 (zinc finger protein 469)

Gene list: GOBP_REGULATION_OF_EXTRACELLULAR_MATRIX_ORGANIZATION
regulation of extracellular matrix organization
Exact source: GO:1903053
